GO term: translation at postsynapse
Species: Homo sapiens
Database: Gene Ontology annotations
Description: Translation that occurs at the postsynapse.
Identifier: GO:0140242
Parent terms: is a translation at synapse
Aspect: biological process
Evidence codes: IEA electronic annotation

Genes annotated directly (1):
- EEF2 (eukaryotic translation elongation factor 2): involved in, IEA
